Organism: Homo sapiens
Source: DisGeNET, all sources
Class: Disease or Syndrome

Score below 0.1, mostly text-mined (9):
- BIN1 (bridging integrator 1)
- CD63 (CD63 molecule)
- TNC (tenascin C)
- IL1B (interleukin 1 beta)
- P2RX3 (purinergic receptor P2X 3)
- TLR4 (toll like receptor 4)
- TP53 (tumor protein p53)
- HOMER1 (homer scaffold protein 1)
- MAGED1 (MAGE family member D1)

Disease: Sensitization (disorder)
UMLS: C3839736
